Organism: Mus musculus
Source: MSigDB 2026.2.Mm, Mammalian Phenotype Ontology

Members (132):
Ackr3 Acvr2b Adam19 Adgrl2 Aldh1a2 Apela Arpc5 Ate1 Atmin Bmp10 Bmpr2 Brd2 Carm1 Cc2d2a Ccp110 Cdh5 Cert1 Cfc1 Cfl1 Chd7 Chrd Chtop Cited2 Cplane1 Cplane2
Dhx35 Dock1 Dvl2 Dvl3 Dynll1 Ece1 Ednra Efna1 Elp1 Eng Ets1 Fbln1 Fgf15 Fgf8 Fgfr2 Flna Fn1 Foxh1 Foxj1 Foxp1 Fuz Gata3 Gata4 Gja1 Gng5
Hand1 Hand2 Has2 Hhex Hif1a Hoxa1 Hoxa3 Hspg2 Ift140 Ift172 Ift88 Isl1 Jun Kcnh2 Lama5 Lefty1 Lrp2 Ltbp1 Map2k5 Mecom Megf8 Meis2 Morc2a Mosmo Mrtfa
Mrtfb Myh10 Myl7 Ndst1 Nf1 Nfatc1 Nkx2-5 Nrp1 Ntf3 Ntrk3 Nxn Parva Patz1 Pax3 Pbx1 Pcsk5 Pcsk6 Phc1 Pierce1 Pitx2 Pkd1 Plxnd1 Pnn Por Psph
Qsox1 Rdh10 Rxra Sec24b Sema3c Setd5 Sh3pxd2a Shroom3 Sinhcaf Six1 Smad6 Snx17 Sox11 Sox4 Ssr1 Ssr2 Tab1 Tbc1d32 Tbx1 Tbx2 Tbx20 Tcf7l2 Tdg Tfap2a Tgfb2
Tgfbr3 Tll1 Vangl2 Vcan Vegfa Wdpcp Wnt5a

Gene set: MP_ABNORMAL_CARDIAC_OUTFLOW_TRACT_DEVELOPMENT
anomaly in the development of the common arterial trunk that forms the aorta and pulmonary artery and the ventricular outflow regions
Exact source: MP:0006126
